Congenital arteriovenous malformation
Homo sapiens, DisGeNET, all sources

UMLS: C0003857
Class: Congenital Abnormality

Score 0.3 or more (1):
RASA1

Score 0.1 to 0.3 (45):
- AKT1 (AKT serine/threonine kinase 1)
- PIK3CA (phosphatidylinositol-4,5-bisphosphate 3-kinase catalytic subunit alpha)
- PTEN (phosphatase and tensin homolog)
- NOTCH1 (notch receptor 1)
- TEK (TEK receptor tyrosine kinase)
- ACVRL1 (activin A receptor like type 1)
- BRCA1 (BRCA1 DNA repair associated)
- BRCA2 (BRCA2 DNA repair associated)
- CBS (cystathionine beta-synthase)
- ENG (endoglin)
- ERCC4 (ERCC excision repair 4, endonuclease catalytic subunit)
- FANCA (FA complementation group A)
- FANCC (FA complementation group C)
- FANCD2 (FA complementation group D2)
- FANCE (FA complementation group E)
- FANCB (FA complementation group B)
- FANCF (FA complementation group F)
- FANCG (FA complementation group G)
- GNAQ (G protein subunit alpha q)
- GUSB (glucuronidase beta)
- MNX1 (motor neuron and pancreas homeobox 1)
- RBPJ (recombination signal binding protein for immunoglobulin kappa J region)
- RAD51 (RAD51 recombinase)
- RAD51C (RAD51 paralog C)
- SLPI (secretory leukocyte peptidase inhibitor)
- VEGFA (vascular endothelial growth factor A)
- VHL (von Hippel-Lindau tumor suppressor)
- XRCC2 (X-ray repair cross complementing 2)
- ADAMTS3 (ADAM metallopeptidase with thrombospondin type 1 motif 3)
- MAD2L2 (mitotic arrest deficient 2 like 2)
- UBE2T (ubiquitin conjugating enzyme E2 T)
- DLL4 (delta like canonical Notch ligand 4)
- FANCL (FA complementation group L)
- RFWD3 (ring finger and WD repeat domain 3)
- FANCI (FA complementation group I)
- ARHGAP31 (Rho GTPase activating protein 31)
- DOCK6 (dedicator of cytokinesis 6)
- FANCM (FA complementation group M)
- FAT4 (FAT atypical cadherin 4)
- PALB2 (partner and localizer of BRCA2)
- BRIP1 (BRCA1 interacting DNA helicase 1)
- SLX4 (SLX4 structure-specific endonuclease subunit)
- CCBE1 (collagen and calcium binding EGF domains 1)
- ARL6IP6 (ARF like GTPase 6 interacting protein 6)
- EOGT (EGF domain specific O-linked N-acetylglucosamine transferase)

Score below 0.1, mostly text-mined (117):
- SMAD4 (SMAD family member 4)
- IL6 (interleukin 6)
- TNF (tumor necrosis factor)
- APOE (apolipoprotein E)
- EPHB4 (EPH receptor B4)
- KRAS (KRas proto-oncogene, GTPase)
- SMS (spermine synthase)
- ANGPTL4 (angiopoietin like 4)
- ANGPT2 (angiopoietin 2)
- BRAF (B-Raf proto-oncogene, serine/threonine kinase)
- GDF2 (growth differentiation factor 2)
- IL1B (interleukin 1 beta)
- MAP2K1 (mitogen-activated protein kinase kinase 1)
- RSS
- ABCA2 (ATP binding cassette subfamily A member 2)
- AGT (angiotensinogen)
- ANXA5 (annexin A5)
- CD6 (CD6 molecule)
- CLN3 (CLN3 lysosomal/endosomal transmembrane protein, battenin)
- ACE (angiotensin I converting enzyme)
- EDN1 (endothelin 1)
- ELN (elastin)
- F3 (coagulation factor III, tissue factor)
- ICAM1 (intercellular adhesion molecule 1)
- KDR (kinase insert domain receptor)
- MMP2 (matrix metallopeptidase 2)
- MMP3 (matrix metallopeptidase 3)
- MMP9 (matrix metallopeptidase 9)
- PIK3CB (phosphatidylinositol-4,5-bisphosphate 3-kinase catalytic subunit beta)
- PIK3CD (phosphatidylinositol-4,5-bisphosphate 3-kinase catalytic subunit delta)
- PIK3CG (phosphatidylinositol-4,5-bisphosphate 3-kinase catalytic subunit gamma)
- VCAM1 (vascular cell adhesion molecule 1)
- VWF (von Willebrand factor)
- PART1 (prostate androgen-regulated transcript 1)
- SMG8 (SMG8 nonsense mediated mRNA decay factor)
- SOX17 (SRY-box transcription factor 17)
- ACTB (actin beta)
- ALCAM (activated leukocyte cell adhesion molecule)
- ALX3 (ALX homeobox 3)
- ANPEP (alanyl aminopeptidase, membrane)
- BDNF (brain derived neurotrophic factor)
- VPS51 (VPS51 subunit of GARP complex)
- CASP3 (caspase 3)
- FLVCR2 (FLVCR choline and putative heme transporter 2)
- CD34 (CD34 molecule)
- CDH5 (cadherin 5)
- CDKN2A (cyclin dependent kinase inhibitor 2A)
- COX8A (cytochrome c oxidase subunit 8A)
- CRYAB (crystallin alpha B)
- DLAT (dihydrolipoamide S-acetyltransferase)
- EDNRA (endothelin receptor type A)
- EFNA1 (ephrin A1)
- EFNB2 (ephrin B2)
- EPHB2 (EPH receptor B2)
- ETS1 (ETS proto-oncogene 1, transcription factor)
- F2 (coagulation factor II, thrombin)
- FGF2 (fibroblast growth factor 2)
- FOXC2 (forkhead box C2)
- FLT1 (fms related receptor tyrosine kinase 1)
- FN1 (fibronectin 1)
- MTOR (mechanistic target of rapamycin kinase)
- GJA5 (gap junction protein alpha 5)
- HIF1A (hypoxia inducible factor 1 subunit alpha)
- HRAS (HRas proto-oncogene, GTPase)
- IFNG (interferon gamma)
- ITGB8 (integrin subunit beta 8)
- MDM2 (MDM2 proto-oncogene)
- MDM4 (MDM4 regulator of p53)
- MGP (matrix Gla protein)
- ABCC1 (ATP binding cassette subfamily C member 1 (ABCC1 blood group))
- MSH3 (mutS homolog 3)
- MYB (MYB proto-oncogene, transcription factor)
- NOS1 (nitric oxide synthase 1)
- NOS2 (nitric oxide synthase 2)
- NOS3 (nitric oxide synthase 3)
- NOTCH3 (notch receptor 3)
- NOTCH4 (notch receptor 4)
- PCYT1A (phosphate cytidylyltransferase 1A, choline)
- PDGFRB (platelet derived growth factor receptor beta)
- PECAM1 (platelet and endothelial cell adhesion molecule 1)
- PLOD2 (procollagen-lysine,2-oxoglutarate 5-dioxygenase 2)
- MAPK1 (mitogen-activated protein kinase 1)
- PTPN14 (protein tyrosine phosphatase non-receptor type 14)
- RBBP8 (RB binding protein 8, endonuclease)
- S100B (S100 calcium binding protein B)
- SLC2A1 (solute carrier family 2 member 1)
- SNCA (synuclein alpha)
- SOX2 (SRY-box transcription factor 2)
- SPP1 (secreted phosphoprotein 1)
- STAT3 (signal transducer and activator of transcription 3)
- TGFB1 (transforming growth factor beta 1)
- TGFB2 (transforming growth factor beta 2)
- TGFB3 (transforming growth factor beta 3)
- TGFBR1 (transforming growth factor beta receptor 1)
- THBS1 (thrombospondin 1)
- TLR4 (toll like receptor 4)
- PAGE1 (PAGE family member 1)
- SYNGAP1 (synaptic Ras GTPase activating protein 1)
- PAGE4 (PAGE family member 4)
- NOS1AP (nitric oxide synthase 1 adaptor protein)
- MVP (major vault protein)
- KLF2 (KLF transcription factor 2)
- NES (nestin)
- SMUG1 (single-strand-selective monofunctional uracil-DNA glycosylase 1)
- BMP10 (bone morphogenetic protein 10)
- BLNK (B cell linker)
- PIK3R4 (phosphoinositide-3-kinase regulatory subunit 4)
- TMEM100 (transmembrane protein 100)
- PDGFD (platelet derived growth factor D)
- COL18A1 (collagen type XVIII alpha 1 chain)
- ESAM (endothelial cell adhesion molecule)
- MIR137 (microRNA 137)
- MIR18A (microRNA 18a)
- MIR195 (microRNA 195)
- MIR210 (microRNA 210)
- CDKN2B-AS1 (CDKN2B and CDKN2A antisense cis and trans regulatory RNA 1)
- CERNA3 (competing endogenous lncRNA 3 for miR-645)
